# cytomegalovirus retinitis

Organism: Danio rerio
Source: Alliance of Genome Resources disease annotations
Evidence codes: IEA electronic annotation

A retinitis that has material basis in Cytomegalovirus.

Associated genes (8):
- mhc1zja (major histocompatibility complex class I ZJA): implicated via orthology, IEA based on HLA-B (Hsa)
- mhc1uba (major histocompatibility complex class I UBA): implicated via orthology, IEA based on HLA-B (Hsa)
- mhc1zfa (major histocompatibility complex class I ZFA): implicated via orthology, IEA based on HLA-B (Hsa)
- mhc1zda (major histocompatibility complex class I ZDA): implicated via orthology, IEA based on HLA-B (Hsa)
- mhc1zba (major histocompatibility complex class I ZBA): implicated via orthology, IEA based on HLA-B (Hsa)
- mhc1uma (major histocompatibility complex class I UMA): implicated via orthology, IEA based on HLA-B (Hsa)
- mhc1zca (major histocompatibility complex class I ZCA): implicated via orthology, IEA based on HLA-B (Hsa)
- mhc1zea (major histocompatibility complex class I ZEA): implicated via orthology, IEA based on HLA-B (Hsa)

Identifier: DOID:0080160
Synonyms: CMV retinitis; cytomegaloviral retinitis
Parent terms: is a retinitis; is a Viral Eye Infections; is a Cytomegalovirus Infections
